Organism: Homo sapiens
Source: Harmonizome dataset Pathway Commons Protein-Protein Interactions
Set type: interacting protein
Association: protein-protein associations from low-throughput or high-throughput protein-protein interaction data
Measurement: association by data aggregation

Genes (1038):
PEG10, PNPLA6, PLEC, TUBB4B, HNRNPC, DNM1L, DIDO1, GATAD2A, EXOC1, MLH1, UBA5, POLE, KIF27, DDX6, SF3B3, COPS5, RBM3, RXRB, MRPS2, POLR2D, SRRM2, RPN1, NXF1, ARF5, PPP1R18,
MRPS9, DBR1, RNMT, METTL13, PHGDH, EHD4, H1-4, ATP5PB, MTHFD1L, CDK9, P4HB, RPS4X, ZCCHC3, HSP90AB1, GTF3C4, CAVIN1, MAP2K2, NOP9, RPAP3, RPL6, RRP1B, PLOD1, RRP12, USP7, COPS3,
CTNNA1, HNRNPAB, RPS27, SRPRA, TERF2, SOX15, SNRNP70, SRSF9, RAE1, LRPPRC, INTS12, DDX3X, ARRB1, DKC1, SF3A2, EIF4A1, ZNF512B, MRPS14, MTA2, ILK, EXOSC4, GRB7, HKDC1, SERBP1, TP53BP2,
CAPG, DDX23, EXOC3, VIM, HSPA4, SREK1, TRMT112, TSG101, ADNP, SQSTM1, MRPL12, TOP1, SRP68, HNRNPD, RPL19, GPKOW, ZNF787, TTK, AFG2A, ATR, DYNC1H1, AURKB, GEMIN5, SNRPD1, RBBP7,
COL17A1, CCT6A, PSMD12, HSPB1, PIK3R4, SCAF4, RPL4, ACIN1, IFI16, HEXIM2, HTATSF1, PRRC2A, CKAP5, GVINP1, HNRNPR, BZW1, APEX1, INTS1, DNAH1, ALKBH5, SNU13, EML4, METTL1, H3-3A, SNUPN,
PUS7, DDX21, NFIC, EXOSC6, HSPA1B, FEN1, CHD1L, TUBG1, HNRNPA1, ARHGEF2, ACLY, MTDH, EXOSC10, MED1, DIS3, MSH2, C19orf53, BCLAF1, RPL27A, THBS1, NSF, RBMX, CPSF2, IMPDH2, SMARCA2,
UTP3, MPHOSPH10, URI1, ABCF1, SRSF6, MOGS, RPL17, USP10, XPO6, SMURF2, RPL23A, SMU1, H1-5, H1-2, LSM3, HEXIM1, EIF3M, MRM1, SPTBN1, SF3A1, DAZAP1, POGZ, SNRNP200, PRPF4, HMGB1,
SSBP1, PPP1R13L, HDAC2, PAK1, TAF1, GSDME, SLC1A3, SRP9, FASN, ZC3H11A, SF3B1, CWF19L1, CDC23, NSUN5, MYO15B, MRPS18C, PKP3, ATRX, MAGED2, TIAL1, MARK2, INTS3, HNRNPK, DDX39A, RPL10,
FUS, MED4, GTF3C2, YLPM1, SNRPD2, TRUB1, THOC1, DIAPH3, TFPI, CSTF3, PRRC2C, PPP1R11, PRMT1, UBAP2L, CHTF18, RBM19, ANXA2, MRPS16, RPL7A, RING1, ATXN1, KHDRBS1, PBRM1, NUCLEOLIN, EPPK1,
GSPT1, PNN, ZNF326, TJP1, EIF2S1, MRPS31, PPP1R9B, RPS4Y1, GTPBP4, PSMD1, G3BP1, ATP5F1D, ASCC3, TDRD5, DYNC1LI2, EIF3K, RAD21, CDC16, BAZ1A, SUGT1, U2AF1, GNL3, CNP, TUFM, HDAC1,
ARFGEF2, KIF11, PRPF19, CLP1, SRSF4, G3BP2, PIH1D1, PSMC4, RPS6, PPP1R8, TFB2M, GCN1, EXOC7, TRMT61A, DOCK1, HNRNPA0, RPS4Y2, PLOD3, SHROOM3, DDX54, SRRM1, SNRPA, SETX, MDN1, SMC2,
FHOD1, DSP, FAR1, EBNA1BP2, USP39, PURA, CPSF6, MATR3, DNAJC9, AFG2B, SF3B5, CCAR1, TUBB1, PICALM, ZFYVE9, KTI12, HNRNPA2B1, BTAF1, MCM3, BCL7C, SMC4, FIP1L1, LUC7L3, DDX42, POLR2B,
ALYREF, YTHDF3, COPS6, THOC2, PELP1, CDKN2AIP, UBL4A, RTCB, TRIP13, XRCC6, CIRBP, PCBP1, CCDC124, NUSAP1, DDX46, CKAP4, DDX3Y, KARS1, IGF2BP3, TECR, RPS2, MRPS12, PABPN1, PFKM, AIFM1,
LUC7L, DCTN1, SART1, PSMD3, PCBP2, POP4, SMARCE1, HSPA9, DDRGK1, EHHADH, RBM39, HIP1R, LDHA, ACTR2, MRE11, THUMPD1, HNRNPF, U2SURP, UBE2N, GATAD2B, SYMPK, COPB1, RPS13, TCP1, TFAM,
TUBA4A, ACOT9, PDLIM7, TIA1, ARID1A, TMPO, TRIM29, FUBP3, DNAJC13, ETF1, PSMC2, KIF21A, EEF1E1, DDX47, SEPTIN2, ARCN1, CRYBG1, RPL15, TARS2, VASP, PRKCI, FGFR1OP2, IMP3, ARAP1, PSMD2,
RPS28, CPT1A, PARVB, POLR2C, CNST, PRPF31, UNC45A, MRPL9, RPS18, WDR5, CUL1, OXSR1, RIF1, NELFCD, POLR2A, AIMP2, EPS8L2, NARS2, PPIL4, RFC5, RPS11, SAFB2, CCT8, EIF3F, CSK,
ME2, HSP90B1, SEPTIN7, SMARCAD1, NOP16, UPF1, RPL31, EIF3E, POLDIP3, PIP4K2A, MCM4, RAD18, TRA2B, CPSF3, NIPBL, DNAJA1, NIBAN2, EWSR1, COLGALT1, NUP155, NOP53, UFL1, ERBIN, RPS9, LSM6,
FTL, MGME1, KPNA1, SFPQ, ZNF638, KIFBP, PUF60, MICU1, CDK2AP1, SEC31B, HACD3, TRIP12, MRPS34, HNRNPDL, RBM27, RPL7, NCOR1, CCDC88C, ZC3H15, RFC1, CPNE3, PES1, EXOC2, LONP1, TUBGCP3,
MAP2K7, DDX19B, SRSF1, DHX8, RPS10, SRP54, AUH, PPP2R1A, RPL26, RIOK1, MCM5, ATP5F1C, TUBB, CCT7, PHF5A, EIF4A3, RBBP4, TLN1, HSPA5, EIF3G, SNRPB2, LARP4, EIF3A, A1CF, YTHDC2,
PSMC3, MAP2K3, HNRNPH1, PECR, LRRC59, PKN2, PSMC6, HSP90AA1, NELFE, KHSRP, ACTL6A, CCT2, MRPS18B, POLR3D, MRPL48, PTCD3, PFDN6, RFC4, SNRPA1, AHNAK, PPP1CA, PFDN2, MORF4L1, BLM, PRPF3,
POP5, CCT4, EEFSEC, STRN4, HSDL2, PRPF6, POLR2I, TSN, HNRNPU, SF3B4, WDR82, EEF1D, CHD3, COPA, PPIG, TRMT2A, NONO, PNO1, HNRNPL, SYNE1, DIAPH1, IGF2BP1, KDM1A, PDRG1, GULP1,
HNRNPUL2, EEF1B2, STRAP, PRPF40A, FBL, SRSF3, EIF2S3, FANCI, POLR1A, RPL21, FASTKD2, HMGB2, PRKAG1, DDX18, SLIRP, NR2C2, PFKP, RPL22, FN1, SMC3, KPNA2, TERF1, SEH1L, DPF2, BUB1,
KCTD12, HADHB, RNF2, DHX16, RARS2, CDK12, RPS12, LSM7, PSMC1, RPS7, ZCCHC8, RPL12, DARS1, POLRMT, RBM12, DDX39B, NELFB, SSB, CCNB1, CSE1L, CSNK2B, DUS3L, SF3B2, CLPB, AP2A1,
PAK4, TRIM25, SMN2, RPS8, RPLP0, MRPS7, CCDC86, DDX41, CDC5L, LARS1, PEG3, DCTN2, ATAD3A, RBM15, ZFR, AKAP1, DDX27, DDX1, PLRG1, SNRNP40, RPL13, CSDE1, DNM2, NELFA, NOLC1,
CHERP, TAF9, HSPA8, ABT1, BABAM1, FERMT1, SEC23B, KMT2D, HLTF, GNA14, ACTR1A, SCYL2, RPL3, SMARCB1, HNRNPLL, SHOC2, SNRPC, DDOST, DHRS2, APBB1IP, RUVBL2, DMAP1, EFTUD2, LRRC40, LSM14A,
EPRS1, TAF12, POP1, ASF1A, CCDC85C, LMTK2, ATM, UBE2M, MTHFD1, AQR, SLC25A3, LIG3, LRRC47, SMC1A, DHX9, TMEM109, COPG2, HMGB3, NACC1, ZC3HAV1, SRP19, PARVA, USP48, CHLSN, POLD3,
TUBGCP2, RPS24, KPNB1, ORC3, SUPV3L1, ANXA7, DAP3, IGF2BP2, EIF3I, KIF4A, TRMT6, RBM10, EIF5B, THRAP3, RCOR1, SCRIB, MLKL, MTFMT, RFC3, IQGAP1, POLD1, CREB1, BUB3, WIZ, FARP1,
TARDBP, NME1, DDX50, EIF3B, AP1B1, RPL36, SHMT2, CDK3, SMARCA5, RPS3, NUP50, NOP56, HIRA, ABCF3, SNW1, HS2ST1, DDX17, ARHGEF1, H1-10, MORF4L2, DDX5, FAM120A, GTF3C1, PWP1, CSTF1,
ZC3H4, EIF3C, RPL26L1, NCAPD2, RBBP5, LDHB, CCT5, LSM2, SLTM, COPG1, SMARCC2, RAD50, NUDT21, ILF3, TP53, PPP1CB, YY1, RACGAP1, POLR3A, NAA38, RPL24, CDC73, UHRF1, AGBL1, GTF2B,
LIMS1, RBM42, H1-3, RPLP1, SRRT, EHD1, PPP2R1B, POLR3C, TSLIG3A, POLR2E, NMT1, PGD, RPS6KA4, LRWD1, NCAPH, AIMP1, RPL18, CPSF7, VRK1, IPO5, LARP1, HIPK3, GUF1, NME2, VARS2,
MYBBP1A, SUB1, DNAAF10, PPP1R10, RPLP2, SUPT5H, WDR33, CHD7, PSMD13, TBX6, RARS1, CCNT1, EXOC4, OLA1, PDCD6IP, NOP14, CHD4, GTF2E1, NUDC, BYSL, SEPTIN9, RRS1, RPS26, VPS33B, C1QBP,
CCBE1, EIF4G1, HPSE, TPRN, BUB1B, EEF1A1, CNOT1, SNRPE, SNRPD3, SRSF5, EIF4E, EIF3D, TSR1, SRSF2, SRP14, DRG1, HNRNPA3, TUBB3, PRKDC, BUD31, PRPF8, RPS25, CSTF2, SYNCRIP, PUM2,
GTPBP1, RPL35, RANGAP1, ILF2, PSMD11, NAT10, TUBA1C, LUC7L2, SPATS2L, EIF4H, POLR1C, RPL23, FXR1, MRPS11, CHD8, RPS17, MKI67, UBA52, MRPS23, PTBP1, MYH9, UTP14A, SGPL1, HSD17B4, SF3A3,
DDX55, MRPL11, NBN, HELLS, MRPS35, INTS13, RPL32, RBM45, SND1, FYTTD1, MARCKS, CAPRIN1, HNRNPM, RANBP2, NUF2, SLC3A2, RFC2, RPL5, HDLBP, NR2F6, STAG1, LMNA, TJP2, TMEM214, DPY30,
HBS1L, CDK1, CHEK1, HARS2, PABPC1, BCAS2, HNRNPH3, PPP1R13B, RPS6KB2, BZW2, EXOC5, RPL27, RPP30, RPS15, POLR1G, MTREX, ENAH, RUVBL1, GTPBP10, FMR1, NSUN2, RPS15A, SRSF11, PPP1R7, RPS14,
QARS, PARP1, H4C6, RECQL, ANAPC1, IPO9, BUD23, PBXIP1, TBL1XR1, PSMC5, PPP1R9A, POLR2H, KIF2C, NUP153, ETV6, RPL38, CELF1, ORC2, EEF1G, CPSF1, EIF4G2, U2AF2, PSPC1, HNF4A, SMCHD1,
CTTN, CAND1, RTRAF, PLK1, SRSF7, CAPZA1, H1-1, CCT3, MSH6, CAVIN3, PCF11, DARS2, PRP4K, CDC42, RBM4, ERH, PYCR3, ACTB, ZFP91, YARS2, ATP5PD, NOA1, WAPL, NPM1, AP3B1,
IK, XRN2, API5, RPL36A, GTF2I, DHX38, HSPA12A, CCDC85B, ELAVL1, NR2F2, RPS19, BRIX1, RBM14, TUBA3E, HARS1, PPP1R2, RPS3A, RPP38, NCAPG, RBM17, DOCK2, CTNND1, EIF3L, RBM26, NCAPD3,
SRPRB, SMARCD1, EIF3H, AURKA, MAP4, SRP72, COPB2, EIF4B, LAD1, EMG1, SMARCC1, BRD8, PPP1CC, FGFBP1, TWF1, NUP37, TRIM28, ROCK2, HSPD1, PTBP3, PTRH2, ESF1, ATIC, ARF4, UCHL5,
IARS1, RCC1, AKAP8, CHCHD1, RPSA, TSLIG3B, MARS1, DTYMK, ANLN, EIF2S2, MVP, RALY, LSM1, UBE2Q1, ADD3, ADISSP, GTF3C3, TAF15, XRCC1, RTCA, PUS1, TRAP1, NCOR2, NARS1, FUBP1,
XRCC5, S100A10, MBD3, GRWD1, MAD1L1, MRPS28, HADHA, KIF18A, RPS23, RPS29, SPTAN1, GEMIN4, TAOK1, MRPS27, CPSF4, CALD1, DECR2, DDX56, LDLRAP1, DHX15, RPL8, NDC80, CDCA2, EXOSC5, WDR18,
UPF2, YBX3, RSL1D1, DDX19A, PPP3CB, DEPDC7, CDC27, ASPH, PARP4, MAP4K4, NOC3L, PAXIP1, NOC4L

Gene list: TOX4
TOX high mobility group box family member 4.  (NCBI Entrez Gene Database, 9878)
Link: http://www.ncbi.nlm.nih.gov/gene/9878
